Organism: Homo sapiens
Source: Harmonizome dataset Pathway Commons Protein-Protein Interactions
Set type: interacting protein
Association: protein-protein associations from low-throughput or high-throughput protein-protein interaction data
Measurement: association by data aggregation

Genes (9):
- NGF (nerve growth factor)
- HNF4A (hepatocyte nuclear factor 4 alpha)
- PMCH (pro-melanin concentrating hormone)
- RCN3 (reticulocalbin 3)
- RXRB (retinoid X receptor beta)
- FLG (filaggrin)
- NODAL (nodal growth differentiation factor)
- UBC (ubiquitin C)
- CACNA1A (calcium voltage-gated channel subunit alpha1 A)

Gene list: PCSK6
proprotein convertase subtilisin/kexin type 6. This gene encodes a member of the subtilisin-like proprotein convertase family, which includes proteases that process protein and peptide precursors trafficking through regulated or constitutive branches of the secretory pathway. The encoded protein undergoes an initial autocatalytic processing event in the ER to generate a heterodimer which exits the ER and sorts to the trans-Golgi network where a second autocatalytic event takes place and the catalytic activity is acquired. The encoded protease is constitutively secreted into the extracellular matrix and expressed in many tissues, including neuroendocrine, liver, gut, and brain. This gene encodes one of the seven basic amino acid-specific members which cleave their substrates at single or paired basic residues. Some of its substrates include transforming growth factor beta related proteins, proalbumin, and von Willebrand factor. This gene is thought to play a role in tumor progression and left-right patterning. Alternatively spliced transcript variants encoding different isoforms have been identified. [provided by RefSeq, Feb 2014] (NCBI Entrez Gene Database, 5046)
Link: http://www.ncbi.nlm.nih.gov/gene/5046
